dimethylglycine dehydrogenase deficiency
Xenopus tropicalis, Alliance of Genome Resources disease annotations

An amino acid metabolic disorder that is characterized by a fish-like odor, chronic fatigue, and increased level of the muscle form of creatine kinase in serum and that has material basis in homozygous mutation in the DMGDH gene on chromosome 5q14.

Identifier: DOID:0081446
Synonyms: DMG dehydrogenase deficiency; DMGDHD; DMGDH Deficiency; DMGDH-RELATED CONDITION
Parent terms: is a autosomal recessive disease; is a amino acid metabolic disorder
Evidence codes: IEA electronic annotation

Associated genes (1):
- dmgdh (dimethylglycine dehydrogenase): implicated via orthology, IEA based on DMGDH (Hsa), Y37E3.17 (Cel)
